Organism: Escherichia coli K-12
Source: Gene Ontology annotations
Aspect: molecular function
Evidence codes: EXP inferred from experiment

Genes annotated directly (1):
- mazF (endoribonuclease toxin MazF): enables, EXP PMID:27026704

Further genes annotated to more specific terms (27):
glrK, lpoB, hyaD, ptsN, yihI, gatA, dapF, minE, gatZ, hycI, ssb, hybD, ptsH, djlC, trxA, PII-1, dedD, sufE, kbaZ, damX, azuC, rarA, yjfN, hscB, fre,
DnaX-gamma, csdE

GO term: molecular function activator activity
A molecular function regulator that activates or increases the activity of its target via non-covalent binding that does not result in covalent modification to the target.
Identifier: GO:0140677
Parent terms: is a molecular function regulator activity
Child terms with annotated genes: ATPase activator activity (3); enzyme activator activity (24)
